GTPase activator activity (GO:0005096)
Caenorhabditis elegans, WormEnrichr library GO Molecular Function AutoRIF

Set type: genes linked to the term through PubMed papers that mention both

Genes (28):
- let-60 (Ras protein let-60)
- ser-7 (G-protein coupled receptors family 1 profile domain-containing protein)
- bas-1 (Aromatic-L-amino-acid decarboxylase)
- tph-1 (Biopterin-dependent aromatic amino acid hydroxylase family profile domain-containing protein)
- pak-1 (Serine/threonine-protein kinase pak-1)
- pkc-1 (Protein kinase C;Protein kinase C-like 1B)
- let-502 (Rho-associated protein kinase let-502)
- egl-30 (Guanine nucleotide-binding protein subunit alpha)
- egl-8 (1-phosphatidylinositol 4,5-bisphosphate phosphodiesterase;1-phosphatidylinositol 4,5-bisphosphate phosphodiesterase beta egl-8;Phosphoinositide phospholipase C)
- egl-1 (Programmed cell death activator egl-1)
- mod-5 (Transporter)
- ser-4 (G-protein coupled receptors family 1 profile domain-containing protein)
- lin-45 (Raf homolog serine/threonine-protein kinase)
- sem-5 (Sex muscle abnormal protein 5)
- cat-4 (GTP cyclohydrolase 1)
- cdc-42 (Cell division control protein 42 homolog)
- max-2 (Serine/threonine-protein kinase max-2;non-specific serine/threonine protein kinase)
- egl-10 (Regulator of G-protein signaling egl-10)
- rhgf-2 (DH domain-containing protein)
- mel-11 (cGMP-dependent protein kinase interacting domain-containing protein)
- rho-1 (Ras-like GTP-binding protein rhoA)
- mrck-1 (Serine/threonine-protein kinase mrck-1;non-specific serine/threonine protein kinase)
- let-23 (Receptor tyrosine-protein kinase let-23;receptor protein-tyrosine kinase)
- F46C5.9 (WD_REPEATS_REGION domain-containing protein)
- fem-2 (Protein phosphatase fem-2)
- rga-2 (Rho GTPase-activating protein 20)
- dgk-1 (Diacylglycerol kinase)
- rgs-10 (Regulator of G-protein signaling rgs-10)
